# enteric nervous system

Organism: Danio rerio
Source: ZFIN single-gene phenotypes, by affected structure or process
Aspect: zebrafish anatomy

Nervous system that  is involved primarily with the internal regulation of the gustatory processes. In most vertebrates the enteric neurons form two layers of ganglionic plexuses located along the entire length of the gastrointestinal tract.

Genes whose perturbation gives this phenotype (34):
- ahctf1 (AT-hook containing transcription factor 1): (neuron decreased amount) ahctf1<ti262c/ti262c> ZDB-PUB-090406-2
- ascl1a (achaete-scute family bHLH transcription factor 1a): (lacks all parts of type enteric neuron) ascl1a<t25215/t25215> ZDB-PUB-130207-8; (has fewer parts of type enteric neuron) ascl1a<t25215/t25215> ZDB-PUB-130207-8
- bmp5 (bone morphogenetic protein 5): (has fewer parts of type enteric neuron) bmp5<wmr2/wmr2>; em2Tg ZDB-PUB-240923-2; (has fewer parts of type enteric neuron) bmp5<wmr2/+>; em2Tg ZDB-PUB-240923-2; (has fewer parts of type enteric neuron) em2Tg + CRISPR4-bmp5 ZDB-PUB-240923-2
- chd8 (chromodomain helicase DNA binding protein 8): (spatial pattern) chd8<sa19827/+>; w37Tg (AB) ZDB-PUB-221115-77
- foxd3 (forkhead box D3): (neuron decreased amount) foxd3<m188> (AB) ZDB-PUB-061020-11; (neuron decreased amount) foxd3<zdf10/zdf10> ZDB-PUB-090518-13; (neuron decreased amount) foxd3<m188/m188> ZDB-PUB-111019-4
- gdnfa (glial cell derived neurotrophic factor a): (neuron decreased amount) WT + MO1-gdnfa ZDB-PUB-010219-1
- glw: (neuron decreased amount) glw<b871/b871> ZDB-PUB-061227-7
- gwr: (neuron decreased amount) gwr<b1088/b1088> ZDB-PUB-061227-7; (has fewer parts of type neuron) gwr<b1088> ZDB-PUB-130118-2; (has fewer parts of type serotonergic neuron) gwr<b1088> ZDB-PUB-130118-2
- hand2 (heart and neural crest derivatives expressed 2): (neuron decreased amount) WT + MO2-hand2 ZDB-PUB-080429-9
- hes4 (hes family bHLH transcription factor 4): (glial cell decreased amount) her9<uky2/uky2>; mi2001Tg ZDB-PUB-200711-8
- kifbp (kinesin family binding protein): (microtubule cytoskeleton disorganized) kifbp<st23/st23> ZDB-PUB-080209-11; (synaptic vesicle mislocalised) kifbp<st23/st23> ZDB-PUB-080209-11
- med24 (mediator complex subunit 24): (neuron migration decreased rate) em2Tg + MO1-med24 ZDB-PUB-140930-5; (neuron migration delayed) em2Tg + MO1-med24 ZDB-PUB-140930-5; (cell division decreased occurrence) em2Tg + MO1-med24 ZDB-PUB-140930-5
- meis3 (myeloid ecotropic viral integration site 3): (neural crest cell decreased amount) ba2Tg + MO1-meis3 ZDB-PUB-150912-13
- nrg1 (neuregulin 1): (decreased amount) AB + MO8-nrg1 ZDB-PUB-170214-13
- pax3a (paired box 3a): (neuron neural crest derived absent) WT + MO3-pax3a ZDB-PUB-080422-3
- phox2bb (paired like homeobox 2Bb): (neuron decreased amount) WT + MO2-phox2bb ZDB-PUB-050413-8; (neuron decreased amount) WT + MO1-phox2bb ZDB-PUB-050413-8
- polr3b (polymerase (RNA) III (DNA directed) polypeptide B): (complexity) polr3b<m74/m74> ZDB-PUB-050120-6
- ptpn11a (protein tyrosine phosphatase non-receptor type 11a): (neuron decreased amount) WT + MO4-ptpn11a ZDB-PUB-100525-19; (neuron decreased amount) WT + MO3-ptpn11a ZDB-PUB-100525-19
- radil (Ras association and DIL domains): (neuron decreased amount) WT + MO1-radil ZDB-PUB-070827-2
- ret (ret proto-oncogene receptor tyrosine kinase): (neuron decreased amount) WT + MO2-ret ZDB-PUB-080622-24; (decreased distribution) ret<hu2846/hu2846> ZDB-PUB-161203-14; (neuron absent) WT + MO2-ret ZDB-PUB-080622-24; 3 more
- sox10 (SRY-box transcription factor 10): (glial cell decreased amount) sox10<tw2/tw2> ZDB-PUB-000201-29; (neuron absent) sox10<baz1/baz1> ZDB-PUB-061031-12; (neuron absent) WT + MO2-sox10 ZDB-PUB-020108-1; 5 more
- tfap2a (transcription factor AP-2 alpha): (neuron decreased amount) tfap2a<m610/m610> ZDB-PUB-111019-4; (neuron decreased amount) tfap2a<ts213/ts213> ZDB-PUB-090518-13
- ufd1l (ubiquitin recognition factor in ER associated degradation 1): (neuron migration arrested) w37Tg + CRISPR1-ufd1l ZDB-PUB-210807-14
- uhrf1 (ubiquitin-like with PHD and ring finger domains 1): (neuron decreased amount) uhrf1<b1115/b1115> ZDB-PUB-061227-7
- unm_b1006: (neuron decreased amount) unm_b1006<b1006/b1006> ZDB-PUB-061227-7
- unm_b1035: (neuron decreased amount) unm_b1035<b1035/b1035> ZDB-PUB-061227-7
- unm_b1037: (neuron decreased amount) unm_b1037<b1037/b1037> ZDB-PUB-061227-7
- unm_b1039: (neuron decreased amount) unm_b1039<b1039/b1039> ZDB-PUB-061227-7
- unm_b1074: (neuron decreased amount) unm_b1074<b1074/b1074> ZDB-PUB-061227-7
- unm_b1112: (neuron decreased amount) unm_b1112<b1112/b1112> ZDB-PUB-061227-7
- unm_b875: (neuron decreased amount) unm_b875<b875/b875> ZDB-PUB-061227-7
- unm_b896: (neuron decreased amount) unm_b896<b896/b896> ZDB-PUB-061227-7
- unm_b953: (neuron decreased amount) unm_b953<b953/b953> ZDB-PUB-061227-7
- unm_b984: (neuron decreased amount) unm_b984<b984/b984> ZDB-PUB-061227-7

Further genes annotated to more specific terms (24):
rufy3, oprd1b, ache, mapk10, dnmt1, arl6ip1, rad21a, dscama, oprl1, fscn1a, erbb3b, etv1, mab21l2, vipb, flot1a, bace2, vgf, paf1, sema3c, chd7, dscamb, ihha, gfra1a, sema3d

Identifier: ZFA:0001155
Parent terms: is a anatomical entity; is a autonomic nervous system; part of gut
Child terms with annotated genes: enteric neuron (31)
